# dynein complex binding (GO:0070840)

Organism: Rattus norvegicus
Source: miEAA, GO Annotations indirect mature

microRNAs (4):
rno-miR-139-5p, rno-miR-221-3p, rno-miR-222-3p, rno-miR-24-3p
